Organism: Homo sapiens
Source: Harmonizome dataset GO Biological Process Annotations 2015 (part 1 of 2)
Set type: biological process

Genes (3685):
PTEN, GDF9, DPF1, ZNF79, TRIP6, MYOD1, FOXD4L3, NOBOX, NR5A1, INO80C, SOX21, APOBEC3H, HP1BP3, GNAI2, ZNF284, ZBED6, HYOU1, POLR2J, PAX1, NSD1, CCNC, TAAR8, EID1, IRF2BPL, ZNF770,
SRRM4, LHX2, LBX1, MIS18A, HOXD10, ZNF154, TEAD1, PRKCQ, RUNX1, CHD8, TRIM26, SMC1A, FOXP4, ZNF329, BRWD3, ZNF667, NCOA6, ELOA2, DDI2, ADRA2A, CELF1, VAX2, HOXD1, HOXD9, LIMS1,
SOX5, NOD1, OLIG1, DDX54, GSC2, ZNF57, ACVR2B, MNX1, NKX2-6, PCNA, PADI4, LMNA, ZNF827, OGT, FOXE1, TMPO, PITX1, ROR2, CRK, RNF25, RBCK1, RBBP7, PYCARD, BATF3, NPFFR2,
TNFSF4, DNMT3A, PITX2, WNT7A, ZNF253, PARPBP, USP16, TAF12, DDR2, ZNF350, ZNF18, INPP5K, VOPP1, FGF4, PCGF5, NLRP3, POT1, NEUROG2, SNF8, SAP130, CREB1, PRKAA2, DUXA, HIVEP3, TMEM100,
TGFBR1, RTF1, E2F4, INSM2, NGF, RIGI, RPS27A, GUCY1A1, TRIM32, RPL6, RPS6KA5, DNMT3B, FOXR2, CDK1, SECISBP2, ZNF433, CITED1, PLAC8, AIP, PARM1, NAA15, ZIK1, PID1, NLRC5, TSHZ1,
HACE1, EBF4, TP53INP1, MLLT10, ZNF503, IL16, WAPL, TFDP1, ASXL2, WNT8A, TOX2, KLF4, ZNF821, SLC25A33, N4BP2L2, ZNF256, PIDD1, MIER2, SOX15, DPF3, BRF2, ZNF594, CERS1, DR1, NFIB,
HOXC4, ZNF764, ZNF697, FOXC1, RBM8A, TRIM15, NEO1, ZSCAN9, E2F6, EPC1, NTRK2, KLHL31, LBX2, ZFP82, ILK, SRSF9, ACTL6B, ZFP62, FIZ1, USP9Y, NR0B2, UBE2V2, ING3, HABP4, ZBTB16,
SYVN1, GZMA, PABPN1, RNF2, ADCYAP1R1, FOXS1, CDC42, ZNF232, GATA2, PKN2, TBPL2, ZSCAN5B, BTK, KDM5C, NUDT16, RIPK1, MEN1, HSF2, CAP1, HOXB2, STRAP, MED11, MAMLD1, ONECUT1, ACTN4,
RNF40, MGMT, ZNF736, NOX4, BCLAF1, ZGLP1, TADA1, FZD7, SP6, POLR3F, SP100, TCEA3, AHI1, PHOX2A, FOXN4, SUB1, HOXB1, BRD8, PRKD2, KAT8, PPP1R12A, NR3C1, CHRM5, SOX9, TSPYL2,
PALM, KLHDC3, IFT57, ZNF721, CTNNB1, ZNF669, COPS2, SMARCA4, ZNF559, ZNF425, STN1, MAP2K4, HERPUD1, MSTN, ZNF257, MED1, EDF1, ATXN3, GATAD1, SETD1B, ZNF155, THOC1, MYC, KDM4B, ZNF85,
BMP5, IL27RA, PABPC1, FOXB1, GTF2A1, S100A12, BBS7, ZNF44, JARID2, DNAJB9, MRTFA, TERT, CSRNP1, VAV1, F2R, ZIM3, ZNF613, ZNF641, DKK1, MLLT11, TBR1, ZNF429, BHLHE41, LITAF, CDA,
KAT5, MED28, ZNF581, DLX3, KHDRBS2, LMO1, AHCTF1, COPRS, GATA3, SCRT1, KLF11, APOBEC3G, SF1, NPNT, ZNF793, TET3, WDR77, KDM3B, ZNF653, ATXN3L, GPR52, BHLHE23, SPAG8, SIM2, NOL11,
TNF, CLCF1, SMC3, LRIF1, TFAP2C, CDKN2B, SFSWAP, TSFM, ZFP69B, RHOXF2B, ZNF530, GPS2, BMPR2, BRF1, PLA2G1B, PPARD, PGAM1, PPP2R5B, DDN, DPPA4, IRF8, IRF1, EGF, IFNG, SBNO1,
CAVIN1, ZNF385A, LZTS1, KLF15, SCRT2, MDK, ZNF142, MSH6, USP1, TRIM38, ZNF835, PTCH1, PRDM9, ZNF133, TLE4, TCEA2, NEUROD6, TAF4, ZSCAN25, HES4, IRX3, NPR3, POU2AF1, HTR4, NFE2,
WBP2, PDIA6, POU4F1, NFKBIZ, CDCA7, SYK, LMX1A, MEIS2, MECOM, POLR2A, SP2, BCL7A, HYAL2, ABLIM2, BMP15, TNFRSF11A, SREBF2, SIX2, BHLHA15, MYBL1, OGA, SETDB2, LYL1, SCX, PKD1,
ZNF273, PTPN1, ZSCAN22, CTDP1, GRM3, ELK1, ZNF605, CNOT9, CDK5RAP3, BCOR, RAD52, USP51, RBM42, OVOL1, ERF, RPAP2, MTERF4, TGFBRAP1, TAF7, ZNF728, NFYB, RELA, ATP2B4, XPO1, CDK2,
DRD1, ZNF679, GSX1, TBXT, LANCL2, EOMES, AFF1, ESF1, DVL3, KMT2D, MED16, MED25, TRIAP1, ZNF266, ZNF426, FOXD2, RAC1, MED7, TCERG1, SH2B1, HCRT, CELF3, ZNF415, CAPRIN2, PSMC3IP,
WRNIP1, PRAMEF22, ZNF610, RFXANK, TRIM24, TXNIP, TIA1, RPS6KA4, TOP2A, FOXJ3, PDCD4, ZNF75D, MUC1, PBRM1, HOXA4, ARGFX, ZXDB, SFRP4, PTGIR, BAZ1B, RUNX1T1, CNOT3, CHRM2, SRPRA, HES2,
PRDM16, ZNF445, GFI1B, CBX8, NFYC, DLX2, RUVBL2, IL23A, LMO4, ZNF860, PHF19, CHRM3, PYGO1, TAF4B, S1PR1, RRM2, COMMD7, CDK9, UBN1, EHF, LCOR, VIPAS39, TULP4, USP22, ZNF629,
AFF4, GALR3, HEYL, TGFBR3, SGF29, DBP, GATA1, HMGN1, FGFR1, SUV39H2, LHX4, ZNF320, PRDM6, CENPU, ZNF726, KRABD1, CHD2, ZNF565, COMMD2, DAXX, NR1H3, FOXF2, ATP7A, ZNF423, GATAD2A,
IRF7, ANP32A, IHH, HOXD4, GDNF, INSM1, KMT5C, FOXR1, GTF2F1, CWC22, ZNF354C, ZNF26, DDRGK1, FEZF2, LGR4, IFNL1, ZNF812P, L3MBTL2, UBE2D1, ZNF280A, ZNF692, TAF1, ATF6B, CREBL2, PRKCI,
ZNF470, AJUBA, LOXL2, NPM1, GLI3, ZMYM2, EZH2, ZNF100, NANOG, ZNF354A, UXT, ZNF281, POLR2G, CDK8, ZNF30, HDAC2, BAX, DMRTA2, NCK2, RBM11, CHRM1, RNF6, P2RY11, ZNF519, WNT10B,
RBPJL, KAT6A, POU3F3, RLN2, CARF, POLR2I, ZBTB17, CUX1, HDAC9, STOML2, VDR, ZNF322, C1QBP, HOXA10, ADNP2, SETD2, ERN1, ZNF207, CALCRL, LHX5, INHBA, ZNF607, MAPK15, EXOSC3, KCTD13,
GUCA1B, ANKRD49, MYF6, BBX, TAB2, ZNF491, ZFP1, CTBP2, PIK3R2, ZNF454, PRMT6, CDKN2A, BDP1, NRIP1, ZNF589, ANKRD33, ZNF572, TRIM11, TPR, IL33, RUVBL1, DHX34, DENND4A, ZNF462, MAP2K3,
ZNF646, ZBTB48, ZNF808, PTBP1, PIM1, SPDEF, SERTAD2, DBX2, S100A11, ATRX, PHF5A, FOXI1, XRCC6, MEIS1, MAFF, IL10, FZD2, SPIB, CSRNP2, ZNF556, RBM20, MYCN, ATP1B4, KEAP1, TNFAIP3,
GFI1, HFE, NR5A2, CBX4, SSBP3, DAB2IP, JUNB, TCEAL7, RPRD1A, NEIL1, MYOG, EMSY, ASCL3, ZBTB37, ABRAXAS1, STAT3, SAP25, RBM38, TATDN2, FGF23, DPY30, HOXC5, NFIA, UQCC2, CIAO1,
SNCA, ETS1, ING4, MED21, PPP3CB, ZNF37A, NLRP12, TRIP11, RTRAF, JMY, GAL, HINT1, ALX3, MBD3L3, SALL2, ISL1, MEOX1, MEPCE, CHMP1A, KPNA1, ARID3B, FOXL2, MAP3K2, ASCL1, IKBKB,
ZNF573, ZBTB26, SP8, TNRC18, MAGED1, HNRNPF, WNT3A, HOXA3, APOE, NTF3, CHD9, DNAJC3, INSR, ZNF493, FIGNL1, TLR3, CHCHD3, ZNF286B, ARRB1, NCOR2, ZNF436, CAVIN4, SFRP2, POU5F1B, YWHAQ,
POU6F1, ZNF461, COMMD8, CHD1, MIXL1, FOXB2, NCOA4, RRN3, GLMP, SLC26A3, HOXA2, MLXIP, USP3, MAD2L2, SRF, LIMD1, HDGFL1, FOS, TSC22D3, MSC, LPIN3, HMGB1, ZNF345, TFAP2B, H1-5,
BNC2, PBX2, PROP1, MAPRE3, PROX2, TLN1, NOD2, GNL3, ZNF536, ZNF548, VGLL4, MTERF3, PSMC5, RING1, ZNF660, SUPT20HL2, ZNF84, GSK3B, ZNF551, SFRP1, NLRC3, TCF3, CTNND2, PHF8, ZFPL1,
USP7, PFN1, DAP, CAND1, ATOH1, CIAO3, HCFC2, DMAP1, CDX2, ZNF883, ZFHX2, E2F8, MED31, TULP3, GHRHR, PKD2, TOB1, APBB3, ZNF705D, ZNF628, TAX1BP1, ADRB2, ZNF813, ZNF841, ALX1,
ZNF506, EN1, CCDC59, ZNF114, ZNF621, MAZ, TWSG1, CELF6, PHF12, NLRC4, NIPBL, NCBP1, IL2, TCEAL5, TRIM29, TIAL1, BABAM1, GFPT1, HAX1, CLK1, LHX3, BMP8A, NDFIP1, MOSPD1, JUND,
TTF1, TXK, ING5, PHB2, PRDM10, HIF1A, HMGA1, FOXD3, IL7R, NEUROD2, HMGA2, CBX2, HPN, ZNF791, CCNT1, CCDC62, DRD2, AGTR2, ZNF585B, ALKBH4, ZNF627, STK36, ZNF283, EVX2, SPATA24,
BTG1, NANOS1, CHTOP, ZFAT, SIRT4, AGRN, CD28, CHD3, ME1, POLR2D, HOXD8, KDM4C, POLH, FOXN1, ATF7IP, HRH2, NRBF2, FIGLA, ATF3, PATZ1, ZNF549, SUPV3L1, FOXF1, BUD23, ALYREF,
LHX6, RPA2, BZW1, IL17F, SRSF10, ZNF211, GABBR1, CBFA2T3, SUPT6H, MED12, CHAF1B, TFE3, BCAS3, XCL1, ESX1, TEF, SHC1, ADIPOQ, RNF111, SMAD9, PCGF6, ACVRL1, GPBP1, ILKAP, DLL4,
BANP, SP140L, LEFTY1, KITLG, PNRC2, OSM, ZNF682, ARID4A, SNRNP70, ARMCX3, ZNF593, ACVR2A, CAMKK2, CBFA2T2, ZNF268, MYBBP1A, ELOA, DSCC1, LEUTX, EIF2S1, APLF, LHX9, HSPA8, EPAS1, TNFAIP1,
ZC3H12A, PPARG, ZNF292, PDGFRA, ADNP, ZNF534, UBE3A, E2F2, ZNF441, SUFU, ASXL1, TCF4, CNOT10, JUP, OLIG2, CYP1B1, MBNL2, ZBTB18, POU4F2, SFMBT1, ZNF761, ICE2, MNT, RHOXF1, ETV7,
GON4L, ZNF217, WT1, EMX2, ZNF517, CCN1, TCF19, GRM8, ZNF676, POLR2L, LIN28B, XBP1, BASP1, SEC31A, ZNF485, MED10, EFNA1, CALCOCO1, SUMO1, NCOR1, ADORA3, MED29, TRRAP, ACR, HAS3,
POLR2C, HOXA7, MEOX2, DUSP22, TRIM31, RYR2, NIF3L1, F2RL1, SSX3, TET2, HMBOX1, SNAPC2, ZBTB12, GTF3A, NPM2, ERG, PEX2, ZNF729, ZNF420, TAF15, ONECUT3, TCEA1, CAT, INSL3, CLK4,
NKX2-3, BCORL1, RIOX2, NAB2, ERC1, S100A8, CXCL10, TMEM229A, RBFOX2, UTF1, RERE, NOC2L, ZNF684, MEF2A, DEK, PPARGC1A, PNRC1, ZNF507, EREG, SMARCAD1, CCNL2, ZNF763, SETD7, NOG, PHF14,
CDK5, ZNF189, TCF7L1, MAP2K1, CLOCK, PTHLH, IL5, ST18, ZNF532, ELP5, HSF1, NEDD4L, ELL2, RPS6KA3, HMGB4, MED13, ZFP42, ZNF277, TGIF2LY, BRCC3, ZNF544, MYRF, MYH6, ZNF569, SGK1,
SNAPC5, TRIM34, ZBTB44, ESCO2, GPER1, ECD, MAP3K13, NRG1, PRMT1, ZNF200, ZNF208, SCYL1, ITGA6, UTP15, IRAK3, TGS1, AKAP17A, PRAMEF2, THRSP, FHL2, ZNF735, CNOT11, RB1CC1, GREM2, BMAL2,
MCIDAS, CHURC1, HMGB3, ASF1B, KLF6, ZBTB2, THBS1, BAZ2A, MACC1, AURKB, RBM4, ZBTB43, ZC3H8, NELFCD, DAB2, SAP30, TGIF2LX, DMRTA1, MACROH2A1, CFLAR, KLF7, IL26, IGHMBP2, HIF3A, THRB,
TRIM5, DLX5, KDM2B, CDK13, KLF2, KDM2A, SMAD1, VEGFA, PCBD1, CDKN1B, SNAPC3, DNMT1, ESRRB, TBP, REXO4, SOX4, DACT1, BMP6, TCP10L, PAF1, IFITM3, MTA1, TBX10, KHDRBS3, VGLL3,
ZNF416, USP13, DPPA3, FOXO1, SRFBP1, RXRA, ABHD14B, DROSHA, NPY2R, POU5F1, CCAR1, NUFIP1, HOXA9, DTX1, DNTTIP1, JAZF1, RAP2C, PRMT5, NEUROD1, PSIP1, ZBTB8A, ZNF865, IGF1R, ZNF710, BMP3,
UBE2L3, WNT11, HIC2, PGR, ZNF749, DLX4, CCL5, LPIN2, EIF4A2, ZNF136, GABPB2, BRCA2, ZNF254, MED8, YY2, VLDLR, TTF2, TFAP4, LRPPRC, ANKRD1, RIPK3, ZNF557, NR2F2, MUSK, NR1D1,
SSX1, MAP3K10, ZNF215, ZNF695, RNASEL, SAP30BP, KDM4D, RAB7B, NCK1, ZNF718, MTERF2, HCK, RELB, MACROH2A2, MEF2C, ZNF432, CA9, PFDN5, DMRT1, SUPT3H, RAD21, SOX12, AEBP2, EPO, FBXW7,
BMP7, ZNF92, SFMBT2, NSRP1, ZNF460, ZNF528, MSGN1, TARBP1, RNPS1, CDCA7L, TERF2, ZNF449, NOTCH4, TDRD3, FOXD4L4, OXER1, KMT2C, FOXM1, KLF17, BTG2, ZMYND8, ZNF236, PRDM14, SERPINE1, RGS14,
ASF1A, TAGLN3, WTIP, WWTR1, ZNF418, ETS2, NR6A1, MAPK9, RPRD1B, BLM, GUCA1C, YLPM1, IFNB1, MAML3, NF1, FGFR2, PDE8A, BRD4, ACAD8, FUBP1, ZNF48, EMX1, EPC2, ZXDC, SORBS3,
PRKCA, EIF2A, TASP1, PPM1F, RB1, ZNF558, DLX6, TBL1Y, PAX7, SPHK1, TEFM, LCORL, ZNF274, BMAL1, NKX2-8, ETV6, SOX6, HBP1, ZNF862, NFRKB, TCF12, SACK1G, WWC1, ZNF225, ZNF773,
TBX1, ZIM2, VHL, ZNF774, MYDGF, ESRRG, ZKSCAN1, ZNF772, ZNF23, RET, IL31RA, ZSCAN5A, PERM1, LEF1, CHUK, NOTCH2, LEO1, THRA, ZNF343, ITGB2, UBE2D2, ZBTB42, TAF8, CTNND1, TET1,
JUN, HOXC13, BCL11B, ZFP37, POU2F3, NHLH2, PRAMEF1, CUL2, RAD18, MBNL3, TIMP2, FEV, ZNF805, CD80, WASL, ZNF101, TLR2, NFAT5, SOST, PLA2G10, IGF2, DMBX1, GRHL1, CXCL11, GTF2B,
HSPA5, MYOCD, TCF15, ATXN7, ZNF662, ZNF648, UCN, ZNF615, NEUROG3, ATXN7L3, ZIC1, GTF2A1L, TAF10, SOX3, CCNA2, PAX2, MGA, CTC1, MAGEA1, HNRNPAB, SMARCAL1, BNC1, DDX41, CRTC2, ZNF619,
TNIP1, NEDD4, ZNF93, MRTFB, SOX18, TIMELESS, CITED2, SAP30L, AKAP12, SETD3, SOX10, PRMT8, PTK2B, FOXD1, CIB1, RBM15B, RAD51, ZNF800, HDGF, DNAJA3, DYRK1B, KANK2, ZNF681, ZNF98, ADRB1,
CNOT1, TSSK4, ASCL2, NCBP2, ZC3H14, ZNF768, PHF1, ARHGEF11, PHIP, TP53BP1, MTDH, COMMD10, HOXC12, ZNF107, ZNF664, MEIS3, SIX3, POU4F3, GDF6, TOPORS, FCN3, KLF3, SUZ12, BABAM2, APLP1,
MAPK13, NFIL3, TRIM33, KMT2A, ZNF91, CBL, HOXA1, AIPL1, MLLT3, SIM1, ABT1, SHOX, CDC45, PELP1, EWSR1, OTX2, TBK1, ZNF775, FOXJ1, MXD3, ZNF687, FASLG, RXRB, ZFHX3, ZNF524,
MLH1, GRHL3, ZBTB4, TSC2, YWHAH, SHQ1, ZNF316, TXLNG, CSRP3, ZNF223, PIAS3, WNT1, ZNF492, PUS1, JAK2, MAFG, MT3, PBXIP1, ZSCAN21, TBX4, TDP2, KDM4A, GDF2, FSHR, RFX6,
RBM39, TBPL1, GTF2A2, EHMT2, ZNF654, NFE4, GRHL2, PARP15, TRAF1, ACADVL, RALGAPA1, TFCP2, IRF4, BARHL2, PIAS4, ZNF285, NOCT, CER1, RFX8, CREBZF, JADE1, PHF21A, TINF2, COPS5, ZNF382,
CHD7, EGLN2, ZBTB22, TTC21B, KMT2E, CREB3L2, GTF2H3, TSC22D4, HES3, RFX1, CEP290, POLR2H, UBE2D3, ZHX1, ETV3, IL17A, FBXW11, ZBTB32, BCL3, ZNF394, ZNF77, PAK6, CNOT7, ESRRA, ZNF823,
PRAMEF17, BAMBI, ZNF552, HOXB6, MYCBP, PRKD1, PRDX3, YEATS2, CEBPB, MLIP, ZNF43, RXFP2, ZNF439, FADD, EYA3, ZGPAT, NPAT, SOD2, ZNF181, HIPK2, ZNF543, ANXA4, CTR9, AIM2, TNFRSF4,
ZNF626, HOXD11, OTUD7B, ZNF512, AFAP1L2, ZSCAN30, TCFL5, IGBP1, ARF4, CAPN3, ZNF579, ZNF112, GMCL1, MAGOH, SLC11A1, ZNF276, ZNF446, INO80D, INO80B, SETMAR, CEBPD, JAK3, NEDD8, POLR2E, NMI,
CEBPZ, ZNF224, ZNF334, HR, KDM6B, LPXN, ZFP57, CREM, AR, ZNF527, COMMD9, TADA3, ZNF703, HOXA13, NFIC, LHCGR, MCRS1, ZBTB14, USP47, ZNF443, FZD6, ZNF630, LMCD1, NR2E1, TCEAL8,
JDP2, SPI1, TERF1, NOS2, CREB3L4, TNRC6B, CTNNBIP1, PDGFA, HNRNPA2B1, PPID, CEBPA, DPRX, ZBTB7B, ZNF286A, ASCC1, DYRK1A, CNOT6, FOXD4L5, CARM1, ZNF585A, TADA2B, SIGIRR, NKX3-1, SIX4, ZBTB11,
ELP6, POLA1, SCGB1A1, ZFYVE16, PPP4R2, SRRT, ZNF264, AAMDC, TFB1M, PRKCH, TCF7L2, WTAP, PPP2R1A, ATMIN, DNAJB11, YAF2, AFF3, CBFB, SCML1, TAAR1, SRPK2, HMGN5, RNF10, SENP1, TLR4,
CHD4, RBM15, HMX2, ZMYND11, DBX1, RBL2, TCEAL3, PTBP2, AKAP6, ZNF438, ZNF69, DLX1, IKZF2, HOXD12, BARHL1, ARID1B, RNF31, GPR87, DNAJC15, ZNF317, SP110, MEF2D, PPIF, MRE11, PRKAA1,
RPS3, CCND1, IKZF5, LMO2, SFPQ, ZSCAN32, HOPX, ZNF275, FKBP14, GATAD2B, UIMC1, RCOR2, LIN28A, SLC39A5, TRIM16, SLTM, PPIE, SFRP5, CDH13, LDB2, CCL3, WDTC1, CEBPE, SPIC, DFFA,
PURB, LIG3, PKNOX2, PDE5A, CC2D1B, ELP2, SIRT7, SS18, PAX9, TP73, NSD2, HNRNPH1, ESRP2, REST, ZNF571, DDX1, ZNF157, ZFP2, HIVEP1, SKIC8, ZPR1, PSMD9, NR2F1, SMAD4, ADIRF,
SETD1A, TCF7, ZNF226, ZNF20, HRH3, ZNF540, ME2, VENTX, SMURF1, NR2E3, ECM1, BMPR1B, CENPF, BRD2, FOXP1, ZSCAN16, ZNF287, ASCL4, PSEN1, PRKDC, SMARCD3, PLAGL2, IRF6, AREG, DPPA2,
BPTF, ZNF644, SBNO2, RFX4, PARP14, ZNF547, ZNF568, CREG1, THAP11, GSX2, ZNF512B, TAF6L, MED17, RBM5, SOX11, ERCC6, PSMA6, PRKN, AIRE, CTBP1, NFATC4, ENPP7, ING2, TRIM28, NAMPT,
ZNF511, ZFPM1, ATF7IP2, NR2F6, MBNL1, OTX1, POGK, OAS3, TCEANC, MC5R, CAMK1, SOX2, MED18, CIART, ZNF780A, FHOD1, URI1, TEAD2, ZC3HAV1, TRAF5, ELF3, ZNF518B, RPS13, GRIP1, HGF,
CCNL1, MXD4, ID3, IRAK1, CNBP, PAXIP1, ZBTB39, EYA4, IGSF1, PRDX5, VSX1, KANK1, MCTS1, RBM25, OVOL3, DMRT2, TRIM27, SOX17, MNAT1, RBX1, FOXI3, OBI1, TBX22, MXI1, FGF9,
PLRG1, ZNF341, TAB3, PHOX2B, SIN3A, FOSL2, MAPK14, HIP1, KCNIP3, APAF1, RWDD3, GTF2H5, TFDP2, ZNF526, ZNF467, ATAD2B, MAML1, DUSP1, ARX, TGIF1, POU2F2, CD3D, E2F3, REL, RAD51AP1,
ZNF326, CDON, CCNB1, RBMX, ASH1L, DDX39B, UBTF, CIRSR, OSR1, TSHZ2, MESP1, GPR65, GDF1, MYF5, ZNF747, CRYM, ACTL6A, HSBP1, TRADD, TWIST2, OVOL2, CTCFL, SIRT2, NOVA1, ZNF10,
GLI4, AIFM1, CDX1, AHR, SMAD5, DGKQ, HLTF, AXIN1, MBTD1, TNKS2, CREB3, ZBTB40, PITX3, SSR1, ZNF846, ZNF141, ZBTB24, SRC, VIP, HIPK3, USF1, CDC5L, ZNF280D, SLC2A4RG, MYSM1

Gene list: regulation of nucleobase-containing compound metabolic process
Any cellular process that modulates the frequency, rate or extent of the chemical reactions and pathways involving nucleobases, nucleosides, nucleotides and nucleic acids. (Gene Ontology, GO_0019219)
Link: http://amigo.geneontology.org/amigo/term/GO:0019219
